resistance to enzymatic treatment: increased
Candida albicans SC5314, Candida Genome Database phenotype annotations

The level of resistance to treatment with enzymes.

Genes whose perturbation gives this phenotype (3):
- AGE3 (Age3p): null, homozygous diploid, classical genetics, zymolyase PMID:20700541
- CWT1 (Cwt1p): null, homozygous diploid, classical genetics, zymolyase PMID:13129622
- CYR1 (adenylate cyclase): null, homozygous diploid, classical genetics, zymolyase PMID:15269278
